# JHH-7

Organism: Homo sapiens
Source: Enrichr library DepMap CRISPR GeneDependency CellLines 2023
Set type: genes whose CRISPR knockout reduces the fitness of a cancer cell line
Resource: https://depmap.org/

Genes (442):
SPIC, CARS2, TDP2, MTERF3, MCMBP, WARS2, LIG1, MRPS6, UFC1, NDUFAF6, MYBL2, MRPL2, MRPS31, TIMM8A, UAP1, SOX9, CALR, MRPS18B, MRPL51, PRDM10, ATXN10, SCG5, TSFM, STRIP1, TPRKB,
ZBTB7A, NDUFAF4, LRRC37A2, NDUFS2, RAB43, CTNNB1, ANKRD65, CHCHD3, PMM2, NDUFB6, ESRRA, LARS2, NDUFB5, RBSN, OR6C6, HSP90AB1, GLRX5, MAPRE1, H3C11, CCNC, LGALS9B, NME6, EP300, POLG, TBC1D10B,
MRPS18C, DDX28, NAV1, MRPL28, ALG10B, MRPL16, EARS2, MED24, NDUFA5, PTH2, MED23, MPHOSPH6, GPI, PPIH, IMMT, AKR1B15, QRSL1, NUP58, ARF1, MTHFD1, LMNB1, TWNK, ANKRD49, SLC25A26, GANAB,
H2AC7, ATP5ME, HSD17B10, UBAP2L, MICOS10, NDUFA1, UGP2, DNAJC19, MRPS17, AARS2, STT3A, AURKAIP1, PTP4A1, CEP135, MRPS9, PDCD5, KRTAP4-9, DDA1, RTRAF, COX6C, YME1L1, MRPL12, PFKM, ISCA1, USP18,
ZNHIT1, KIF14, CS, MRPL15, PRKRIP1, MRPL48, GOLGA8R, PTCD1, KDM1A, NDUFB2, CBFB, STAMBP, BCS1L, PPA2, MIOS, PPME1, NDUFA9, HSPA14, ASPM, COX18, HNF1A, TUBD1, COQ5, CFAP410, NDUFA10,
GPR151, PSMB11, TFB1M, COX5B, PET117, MXRA7, KDM8, HUS1, IFNW1, UQCRB, NR5A2, RDM1, MARK2, GOLGA8N, FKBP1A, COASY, ATP6V0E1, RC3H1, NDUFS7, CUL2, PRR7, DNAJC21, CEP85, PNISR, MRPS35,
NDUFB11, DNLZ, RGPD4, CADM4, KRAS, DPY30, MTIF2, EIF5AL1, PALB2, MRPS28, SKIC2, GTF3C6, PARS2, DRAP1, FARS2, HEATR3, KRTAP9-6, NDUFB4, GNAO1, DDX19A, CWC25, USE1, PMVK, UBA5, FIS1,
MLX, ACAD9, UQCC3, MRPL11, RBM10, GLMN, NCOA4, APH1A, SSH2, FOXRED1, OTUD5, TUFM, FAM117A, RARS2, HNRNPA1, TAF13, POM121, MRPL19, MALSU1, AHCYL1, PTMS, COA3, COX10, NDUFB8, PSMG1,
CABP4, MATR3, CARM1, MRM3, MAPK14, MYCN, MRPS27, RBM33, COA5, BRCA1, POLG2, KATNB1, MRPL14, RPUSD4, DCPS, HARS2, MRPL3, TCF7L2, GART, KCTD10, CNOT9, NDUFA6, TEFM, ZNF91, THRAP3,
DRG1, IBA57, SAFB, DOLK, UFL1, HSF1, HAPSTR1, UBIAD1, RCC1L, AASDHPPT, MIB1, CYC1, TMEM181, ENO1, C9orf78, TFG, IGF1R, RTTN, ENSA, SKIC3, ODAD1, THAP5, NSUN4, LST1, C18ORF21,
DNAAF5, COX4I1, MRPS26, MRPL54, UFM1, DPH1, ARPC2, LCMT1, TIMMDC1, MTRFR, ANKRD52, REV1, KIF15, PYM1, NXT1, SLC16A1, RANBP1, TRMT6, FPGS, NDUFAF7, UQCC1, FAF2, KMT2D, ZCCHC7, NDUFAF3,
NARS2, C1D, NFU1, CAD, PIK3R4, ARL10, GTPBP8, CEP152, ATP5PO, MRPL20, FRS2, REV3L, MTO1, TAF4, PRORP, PYURF, YEATS2, MIPEP, TK1, VEZT, SLC25A51, NDUFA8, CTDNEP1, WHAMM, KRT33A,
COX6B1, KRTCAP2, TRMT61A, CIT, CFAP276, LLPH, COX11, UBE2V1, COQ3, THAP12, CCDC74B, TRUB2, UCK2, EED, CENPP, MRPL47, NDUFA2, MRPL23, ERAL1, KLB, TSEN34, GTPBP3, ABRAXAS1, ZRANB2, MTFMT,
TMEM167A, FASN, METTL17, PGM3, POLR2M, MRPL58, NIPA2, ADSS2, SLIRP, XRCC2, THOC6, INTS10, MRPS25, AIFM1, TBC1D28, GATB, LAMTOR4, TUBE1, POGZ, SRD5A3, ADAT3, PPP6C, SSBP1, MIMS1, COA6,
UQCRQ, OR1E2, UQCR10, KRT18, RRAGA, TRMT10C, GGNBP2, ATP5PF, SSBP3, LAMTOR1, HECTD1, UBE2H, DPY19L2, MED13L, PIK3CA, KNTC1, CEBPA, LSM12, ASH2L, RUNX2, MRPL52, PDCD6IP, NDUFS1, OR8A1, H1-2,
HIGD2A, NUP35, ASCC3, MRPS7, CMC1, MRPS15, DPH2, MRM2, WRAP73, AAAS, SLC2A1, COX16, GFM1, FOXO3, ATP2B1, EFR3A, MTG1, AQP7, FBLIM1, SLC25A5, XAGE3, HAP1, MRPL50, KRTAP5-3, MT1G,
PDCL3, NSMCE2, COA7, MRPS2, CDIN1, TOMM70, STEEP1, UTP14A, MRPL24, MIX23, POLR1D, ZNF236, ATIC, DUSP8, DPH6, ACKR4, ZNF217, OR7G2, DARS2, SLC7A5, EPHA10, TRIT1, DIS3L, MRPS33, FAM50A,
SCO1, MRPL17, NDUFV1, IMPDH2, HK2, CEP170, ZMYND8, RPP25L, EIF5B, ALDOC, NUBPL, COQ2, DCTN1, DMAC1, RICTOR, VPS45, COX8A
